Organism: Homo sapiens
Source: miEAA, NPInter mature

microRNAs (7):
hsa-miR-2054, hsa-miR-23b-3p, hsa-miR-3163, hsa-miR-4323, hsa-miR-511-5p, hsa-miR-516b-3p, hsa-miR-876-3p

microRNA set: TPCN1
